CNTN3 (Homo sapiens): relations recorded in curated interaction databases

CNTN3 interacts with APLP1 (IntAct) [PMID 18272596]; APP (IntAct) [PMID 18272596].